# androsterone dehydrogenase [NAD(P)+] activity

Organism: Mus musculus
Source: Gene Ontology annotations
Aspect: molecular function
Evidence codes: EXP inferred from experiment; IBA biological aspect of ancestor; IDA direct assay; IEA electronic annotation; IMP mutant phenotype; ISO sequence orthology; ISS sequence or structural similarity

Catalysis of the reaction: NAD(P)+ + androsterone = NAD(P)H + H+ + 5-alpha-androstane-3,17-dione.

Genes annotated directly (6):
- Akr1c14 (aldo-keto reductase family 1, member C14): enables, IDA PMID:16191478; ISO
- Akr1c21 (aldo-keto reductase family 1, member C21): enables, IDA PMID:15577209; IMP PMID:20124700; IEA; IBA; 1 more
- Dhrs9 (dehydrogenase/reductase 9): enables, IEA; ISS; IBA; ISO
- Hsd17b6 (hydroxysteroid (17-beta) dehydrogenase 6): enables, IDA PMID:10537158; IEA; ISO
- Rdh16 (retinol dehydrogenase 16): enables, EXP PMID:9407098; IEA; ISO
- Rdh5 (retinol dehydrogenase 5): enables, IEA; ISS; ISO

Genes annotated directly: enables, ISO (8):
Akr1c12, Akr1c20, Akr1cl, Rdh1, Rdh16f2, Rdh19, Rdh7, Rdh9

Genes annotated directly: enables, IBA; ISO (4):
Akr1c13, Akr1c18, Akr1c19, Akr1c6

Identifier: GO:0047023
Parent terms: is a steroid dehydrogenase activity, acting on the CH-OH group of donors, NAD or NADP as acceptor
